# troglitazone

Organism: Homo sapiens
Source: DSigDB
Evidence: text mining of abstracts

Genes named with it (28):
- PNPLA3 (patatin like domain 3, 1-acylglycerol-3-phosphate O-acyltransferase): PMID 21641391, 23584920, 20347917, 22338143, 23910984, 24882400
- NSG1 (neuronal vesicle trafficking associated 1): PMID 19346318, 22448169, 24716976, 21871555, 23049949
- VEGFA (vascular endothelial growth factor A): PMID 23213321, 20214829, 20870897, 23542713, 23542713
- LEP (leptin): PMID 22338143, 22573555, 24559133, 24369814, 19947910
- ABCC2 (ATP binding cassette subfamily C member 2): PMID 22673116, 22201515, 24799397, 24799397, 19853032, 23750830
- CYP2C8 (cytochrome P450 family 2 subfamily C member 8): PMID 20459297, 23377618, 21178300, 21511944, 22338914, 21832258
- EPHB2 (EPH receptor B2): PMID 20427483, 20955697, 23058985, 19954759, 21669876
- FN1 (fibronectin 1): PMID 22500093, 19617014, 20164153, 24650561, 24671180
- PPARG (peroxisome proliferator activated receptor gamma): PMID 19834648, 19617014, 20650001, 20650001, 19346318, 19923924
- IL6 (interleukin 6): PMID 23890848, 23198019, 23831394, 20087882, 20938440, 24049664
- DHFR (dihydrofolate reductase): PMID 23115968, 19923924, 21460417, 21305007, 20519126
- ABCB11 (ATP binding cassette subfamily B member 11): PMID 20307632, 22673116, 20147439, 24335466, 24335466, 22108051
- OPTN (optineurin): PMID 22766852, 23890848, 22268120, 22268120, 20453712, 20099277
- FABP4 (fatty acid binding protein 4): PMID 23108036, 23327542, 23041271, 23525231, 23525231, 23316218
- MAPK3 (mitogen-activated protein kinase 3): PMID 21155050, 20427483, 20015112, 21109961, 21338579
- SLC2A4 (solute carrier family 2 member 4): PMID 23292944, 20805226, 24369814, 21514293, 19947910
- CDT1 (chromatin licensing and DNA replication factor 1): PMID 20556576, 20556576, 24716976, 24799397, 19853032
- CDH2 (cadherin 2): PMID 22500093, 21159608, 21159608, 20164153, 20015942
- COX8C (cytochrome c oxidase subunit 8C): PMID 21699992, 23465614, 22848028, 22273148, 22687396
- POLD4 (DNA polymerase delta 4, accessory subunit): PMID 20414969, 20938440, 22573555, 20164153, 20805226
- INS (insulin): PMID 21967882, 21081660, 20959535, 24144566, 23198019, 23292944
- RETN (resistin): PMID 22687396, 22573555, 24369814, 24049664, 19947910
- CBL (Cbl proto-oncogene): PMID 21684317, 20981297, 22500093, 20298676, 23465614, 22766852
- CASP3 (caspase 3): PMID 22981620, 22553629, 24026200, 19956851, 21144036, 20164153
- HLP (hyperkeratosis lenticularis perstans): PMID 22421793, 19958826, 23377618, 24085192, 21178300, 21832258
- TNF (tumor necrosis factor): PMID 23327542, 22268120, 23198019, 20521979, 20521979, 23565644
- AURKB (aurora kinase B): PMID 22673116, 24853624, 22273148, 24481447, 19570670, 20870897
- BCL2 (BCL2 apoptosis regulator): PMID 23605322, 19346318, 22553629, 19956851, 21871555, 23525231
